Organism: Homo sapiens
Source: Gene Ontology annotations
Aspect: biological process
Evidence codes: IEA electronic annotation; ISS sequence or structural similarity

Genes annotated directly (2):
- CYP26B1 (cytochrome P450 family 26 subfamily B member 1): involved in, IEA
- TBX1 (T-box transcription factor 1): involved in, ISS

GO term: positive regulation of tongue muscle cell differentiation
Any process that activates or increases the frequency, rate or extent of tongue muscle cell differentiation.
Identifier: GO:2001037
Parent terms: is a positive regulation of skeletal muscle fiber differentiation; is a regulation of tongue muscle cell differentiation
Regulates: positively regulates tongue muscle cell differentiation
